Organism: Homo sapiens
Source: Probes & Drugs

Targets (19):
- PARP14 (poly(ADP-ribose) polymerase family member 14): biochemical pActivity 4.81
- PARP11 (poly(ADP-ribose) polymerase family member 11): biochemical pActivity 5.11
- PARP16 (poly(ADP-ribose) polymerase family member 16): biochemical pActivity 5.29
- PARP10 (poly(ADP-ribose) polymerase family member 10): biochemical pActivity 5.9; cellular pActivity 6.46
- PARP3 (poly(ADP-ribose) polymerase family member 3): inhibitor; biochemical pActivity 8.24; cellular pActivity 7.88
- PARP6 (poly(ADP-ribose) polymerase family member 6): biochemical pActivity 5.46; cellular pActivity 6.25
- TNKS (tankyrase): biochemical pActivity 5.82; cellular pActivity 5.74
- TIPARP (TCDD inducible poly(ADP-ribose) polymerase): biochemical pActivity 5.76; cellular pActivity 7.16
- PARP2 (poly(ADP-ribose) polymerase 2): inhibitor; biochemical pActivity 9.0; cellular pActivity 9.06
- PARP1 (poly(ADP-ribose) polymerase 1): inhibitor; biochemical pActivity 8.3; cellular pActivity 8.67
- CDK6 (cyclin dependent kinase 6): cellular pActivity 8.64
- TNKS2 (tankyrase 2): biochemical pActivity 5.63; cellular pActivity 5.84
- PARP12 (poly(ADP-ribose) polymerase family member 12): biochemical pActivity 5.0; cellular pActivity 6.04
- AKR1C3 (aldo-keto reductase family 1 member C3): inhibitor
- PARP4 (poly(ADP-ribose) polymerase family member 4): biochemical pActivity 6.85
- ADORA1 (adenosine A1 receptor): biochemical pActivity 4.92
- PARP15 (poly(ADP-ribose) polymerase family member 15): biochemical pActivity 4.84; cellular pActivity 5.14
- PARP8 (poly(ADP-ribose) polymerase family member 8): biochemical pActivity 6.18
- PDE3A (phosphodiesterase 3A): biochemical pActivity 4.62

Compound: OLAPARIB
